# carnitine-acylcarnitine translocase deficiency

Organism: Xenopus laevis
Source: Alliance of Genome Resources disease annotations
Evidence codes: IEA electronic annotation

A lipid metabolism disorder characterized by impaired long-chain fatty acid ozidation resulting in fasting-induced hypoketotic hypoglycemia, hyperammonemia, elevated creatine kinase and transaminases, dicarboxylic aciduria, very low free carnitine and abnormal acylcarnitine profile with marked elevation of the long-chain acylcarnitines that has material basis in homozygous or compound heterozygous mutation in the SLC25A20 gene on chromosome 3p21.31.

Associated genes (2):
- slc25a20.L (solute carrier family 25 (carnitine/acylcarnitine translocase), member 20 L homeolog): implicated via orthology, IEA based on SLC25A20 (Hsa)
- slc25a20.S (solute carrier family 25 (carnitine/acylcarnitine translocase), member 20 S homeolog): implicated via orthology, IEA based on SLC25A20 (Hsa)

Identifier: DOID:0111585
Synonyms: CACTD; CACT Deficiency; Carnitine-Acylcarnitine Carrier Deficiency; SLC25A20-RELATED CONDITION
Parent terms: is a autosomal recessive disease; is a lipid metabolism disorder
